# abnormal alveolar process morphology

Organism: Mus musculus
Source: Mouse Genome Informatics, Mammalian Phenotype annotations of single-gene genotypes

any structural anomaly of the thickened ridge of bone in the mandible and maxilla that holds the tooth sockets

Genes whose perturbation gives this phenotype (11):
- Alpl (alkaline phosphatase, liver/bone/kidney): Alpl<tm1Jlm>/Alpl<tm1Jlm> PMID:22991301; Alpl<tm2.1Jlm>/Alpl<+> PMID:25716980
- Ctsk (cathepsin K): Ctsk<tm1Ypl>/Ctsk<tm1Ypl> PMID:17210673
- Dmp1 (dentin matrix protein 1): Dmp1<tm1Mis>/Dmp1<tm1Mis> PMID:14966118
- Dspp (dentin sialophosphoprotein): Dspp<tm1Kul>/Dspp<tm1Kul> PMID:22934831
- Ednra (endothelin receptor type A): Ednra<tm1Hku>/Ednra<tm1Hku> PMID:18199583
- Inhba (inhibin beta-A): Inhba<tm1Zuk>/Inhba<tm1Zuk> PMID:7885473
- Postn (periostin, osteoblast specific factor): Postn<tm1Sjc>/Postn<tm1Sjc> PMID:23505553
- Slc39a13 (solute carrier family 39 (metal ion transporter), member 13): Slc39a13<tm1Thir>/Slc39a13<tm1Thir> PMID:18985159
- Smpd3 (sphingomyelin phosphodiesterase 3, neutral): Smpd3<fro>/Smpd3<fro> PMID:16025116
- Tnn (tenascin N): Tnn<tm1b(KOMP)Wtsi>/Tnn<tm1b(KOMP)Wtsi> PMID:33552067
- Wnt10a (WNT family member 10A): Wnt10a<tm1.1Smr>/Wnt10a<tm1.1Smr> PMID:28589954

Further genes annotated to more specific terms (13):
Ibsp, Ifng, Il10, Il12b, Il4, Lef1, Msx1, Nfe2l2, Nfic, Pax9, Pfas, Sh3bp2, Tnf

Identifier: MP:0004189
Synonyms: abnormal alveolar body morphology; abnormal alveolar bone morphology; abnormal alveolar ridge morphology
Parent terms: is a abnormal jaw morphology; is a abnormal periodontium morphology
Child terms with annotated genes: absent alveolar process (3); alveolar process atrophy (11); abnormal tooth socket morphology (1)
